GO term: vascular endothelial growth factor receptor signaling pathway
Species: Homo sapiens
Database: Gene Ontology annotations
Description: The series of molecular signals initiated by a ligand binding to a vascular endothelial growth factor receptor (VEGFR) on the surface of the target cell, and ending with the regulation of a downstream cellular process, e.g. transcription.
Identifier: GO:0048010
Synonyms: VEGF receptor signaling pathway; VEGF receptor signalling pathway; VEGFR signaling pathway
Parent terms: is a cell surface receptor protein tyrosine kinase signaling pathway
Child terms with annotated genes: vascular endothelial growth factor receptor-1 signaling pathway (1); vascular endothelial growth factor receptor-2 signaling pathway (6); vascular endothelial growth factor receptor-3 signaling pathway (1); positive regulation of endothelial cell chemotaxis by VEGF-activated vascular endothelial growth factor receptor signaling pathway (1)
Aspect: biological process
Evidence codes: IBA biological aspect of ancestor; IDA direct assay; IEA electronic annotation; IGI genetic interaction; IMP mutant phenotype; TAS traceable author statement

Genes annotated directly (20):
- PRKD2 (protein kinase D2): involved in, IMP (occurs in endothelial cell of umbilical vein) PMID:18059339; IMP (part of positive regulation of endothelial cell chemotaxis; part of positive regulation of blood vessel endothelial cell migration; occurs in endothelial cell of umbilical vein; part of positive regulation of angiogenesis) PMID:18440775; IGI with PRKD1 (occurs in endothelial cell of umbilical vein; part of positive regulation of endothelial cell chemotaxis; part of cellular response to vascular endothelial growth factor stimulus) PMID:20497126; IEA
- VEGFC (vascular endothelial growth factor C): involved in, IDA PMID:23878260; IBA
- PTK2 (protein tyrosine kinase 2): involved in, TAS; IEA
- HSPB1 (heat shock protein family B (small) member 1): involved in, IMP (part of positive regulation of endothelial cell chemotaxis; part of positive regulation of blood vessel endothelial cell migration; occurs in endothelial cell of umbilical vein; part of positive regulation of angiogenesis) PMID:18440775
- XBP1 (X-box binding protein 1): involved in, IDA PMID:23529610
- PGF (placental growth factor): involved in, IBA
- VEGFA (vascular endothelial growth factor A): involved in, IDA PMID:1312256; IDA (has input VEGFA; occurs in endothelial cell of umbilical vein) PMID:18059339; IDA (part of positive regulation of endothelial cell chemotaxis; part of positive regulation of blood vessel endothelial cell migration; occurs in endothelial cell of umbilical vein; part of positive regulation of angiogenesis) PMID:18440775; IMP (occurs in endothelial cell of umbilical vein; part of positive regulation of endothelial cell chemotaxis; part of cellular response to vascular endothelial growth factor stimulus) PMID:20497126; 6 more
- NRP1 (neuropilin 1): involved in, IMP PMID:21245381; IBA
- BCAR1 (BCAR1 scaffold protein, Cas family member): involved in, IMP PMID:21245381
- VEGFB (vascular endothelial growth factor B): involved in, IBA
- FLT4 (fms related receptor tyrosine kinase 4): acts upstream of or within, IDA PMID:9012504 | involved in, IMP PMID:11532940; IMP PMID:19779139; IBA
- MAPKAPK3 (MAPK activated protein kinase 3): involved in, TAS; IEA
- MAPKAPK2 (MAPK activated protein kinase 2): involved in, IMP (occurs in endothelial cell of umbilical vein) PMID:18440775; TAS; IBA; IEA
- FLT1 (fms related receptor tyrosine kinase 1): involved in, IMP PMID:11312102; IDA PMID:1312256; IDA PMID:9299537; IEA; 1 more
- PTK2B (protein tyrosine kinase 2 beta): involved in, IMP PMID:21245381; IEA
- MAPK14 (mitogen-activated protein kinase 14): involved in, IMP (occurs in endothelial cell of umbilical vein) PMID:18440775
- SULF1 (sulfatase 1): involved in, IDA PMID:16778174
- VEGFD (vascular endothelial growth factor D): involved in, IBA
- KDR (kinase insert domain receptor): involved in, IDA PMID:10102632; IDA PMID:11387210; IDA (occurs in vein endothelial cell; part of positive regulation of endothelial cell chemotaxis) PMID:21885851; IMP PMID:23529610; 2 more
- PRKD1 (protein kinase D1): involved in, IMP (occurs in endothelial cell of umbilical vein) PMID:18059339; IMP (part of positive regulation of endothelial cell chemotaxis; part of positive regulation of blood vessel endothelial cell migration; occurs in endothelial cell of umbilical vein; part of positive regulation of angiogenesis) PMID:18440775; IGI with PRKD2 (occurs in endothelial cell of umbilical vein; part of positive regulation of endothelial cell chemotaxis; part of cellular response to vascular endothelial growth factor stimulus) PMID:20497126; IEA

Genes annotated directly: involved in, TAS (6):
VAV2, VAV1, PAK2, AXL, SRC, FYN

Further genes annotated to more specific terms (4):
CLEC14A DAB2IP PDCD6 SLC31A1
